Organism: Rattus norvegicus
Source: Gene Ontology annotations
Aspect: molecular function
Evidence codes: ISO sequence orthology; ISS sequence or structural similarity

Genes annotated directly (1):
- Fcmr: enables, ISS; ISO

GO term: high-affinity IgM receptor activity
Combining with high affinity with an immunoglobulin of an IgM isotype via the Fc region, and transmitting the signal from one side of the membrane to the other to initiate a change in cell activity.
Identifier: GO:0002172
Synonyms: high affinity IgM receptor activity
Parent terms: is a IgM receptor activity
